Compounds and their targets, Probes & Drugs
Organism: Homo sapiens
Each line gives the genes, then the name.

TSHR (biochemical pActivity 4.8) -> (cis-) Nanophine
TSHR (biochemical pActivity 4.8) -> Methylhydantoin-5-(D)
TSHR (biochemical pActivity 4.8) -> Polyethylene glycol
TSHR (biochemical pActivity 4.8) -> TETRACHLOROETHYLENE
TSHR (biochemical pActivity 4.8) -> WAY-329189
TSHR (biochemical pActivity 4.8) -> WAY-646126
TSHR (biochemical pActivity 4.8) -> WAY-333159
TSHR (biochemical pActivity 4.8) -> SALSOLIDINE
TSHR (biochemical pActivity 4.8) -> N-Isopropylacrylamide
TSHR (biochemical pActivity 4.8); ALDH1A1 (biochemical pActivity 4.35) -> Ethylene Dichloride
TSHR (biochemical pActivity 4.8); ALDH1A1 (biochemical pActivity 4.85); MAPK1 (biochemical pActivity 5.9) -> ML146 Analog
TSHR (biochemical pActivity 4.8); ALDH1A1 (biochemical pActivity 5.4); CYP3A4 (biochemical pActivity 5.05) -> PD232144
TSHR (biochemical pActivity 4.8); CYP1A2 (biochemical pActivity 6.4) -> PD071310
TSHR (biochemical pActivity 4.8); CYP3A4 (biochemical pActivity 4.5); ALOX5 (biochemical pActivity 4.19) -> N'-phenylacetohydrazide
TSHR (biochemical pActivity 4.8); HSD17B10 (biochemical pActivity 4.4) -> PD124041
TSHR (biochemical pActivity 4.8); HTT (biochemical pActivity 5.25) -> WAY-386463
TSHR (biochemical pActivity 4.8); KDM4E (biochemical pActivity 4.6) -> ML078 Analog
TSHR (biochemical pActivity 4.8); KMT2A (biochemical pActivity 4.85) -> Phensuximide 
TSHR (biochemical pActivity 4.8); LEF (biochemical pActivity 4.9) -> PD225936
TSHR (biochemical pActivity 4.8); LEF (biochemical pActivity 5.9); NAPRT (biochemical pActivity 9.11) -> PYRIDINE
TSHR (biochemical pActivity 4.8); LMNA (biochemical pActivity 8.49) -> SUCCINYLSULFATHIAZOLE
TSHR (biochemical pActivity 4.8); POLB (biochemical pActivity 5.1) -> PD243650
TSHR (biochemical pActivity 4.8); RORC (biochemical pActivity 4.6); MAPK1 (biochemical pActivity 4.5) -> WAY-333875
TSHR (biochemical pActivity 4.9) -> PD007196
TSHR (biochemical pActivity 4.9) -> Dideoxyadenosine
TSHR (biochemical pActivity 4.9) -> (R)-styrene oxide
TSHR (biochemical pActivity 4.9) -> ALLYL ALCOHOL
TSHR (biochemical pActivity 4.9) -> CL-426958
TSHR (biochemical pActivity 4.9) -> ALLANTOIN
TSHR (biochemical pActivity 4.9) -> PD227264
TSHR (biochemical pActivity 4.9); ALDH1A1 (biochemical pActivity 4.4) -> ALLYLTHIOUREA
TSHR (biochemical pActivity 4.9); ALDH1A1 (biochemical pActivity 4.55); CYP3A4 (biochemical pActivity 4.7) -> ORTHOTOLIDINE
TSHR (biochemical pActivity 4.9); LEF (biochemical pActivity 6.3); CYP3A4 (biochemical pActivity 4.6) -> TBEP
TSHR (biochemical pActivity 4.9); POLB (biochemical pActivity 4.4); TGR (biochemical pActivity 4.3) -> WAY-273630
TSHR (biochemical pActivity 4.9); TRPA1 (activator; biochemical pActivity 4.6); TDP1 (biochemical pActivity 4.25) -> dibutylphthalate
TSHR (biochemical pActivity 5.0) -> L-proline betaine
TSHR (biochemical pActivity 5.0) -> ISOBUTANOL
TSHR (biochemical pActivity 5.0) -> PD227884
TSHR (biochemical pActivity 5.0) -> PD231904
TSHR (biochemical pActivity 5.0); ALDH1A1 (biochemical pActivity 4.4); LMNA (biochemical pActivity 5.9) -> Alpha-Cyclodextrin (Cyclohexa-Amylose)
